sulfur compound catabolic process
Homo sapiens, Harmonizome dataset GO Biological Process Annotations

The chemical reactions and pathways resulting in the breakdown of compounds that contain sulfur, such as the amino acids methionine and cysteine or the tripeptide glutathione. (Gene Ontology, GO_0044273)

Link: http://amigo.geneontology.org/amigo/term/GO:0044273
Set type: biological process
Association: gene-biological process associations from curated gene annotations
Measurement: association by literature curation

Genes (42):
- ACOT7 (acyl-CoA thioesterase 7)
- AGXT (alanine--glyoxylate aminotransferase)
- AHCY (adenosylhomocysteinase)
- ARSB (arylsulfatase B)
- BCAN (brevican)
- BGN (biglycan)
- CDO1 (cysteine dioxygenase type 1)
- CSAD (cysteine sulfinic acid decarboxylase)
- CSPG4 (chondroitin sulfate proteoglycan 4)
- CSPG5 (chondroitin sulfate proteoglycan 5)
- CTH (cystathionine gamma-lyase)
- DCN (decorin)
- ETHE1 (ETHE1 persulfide dioxygenase)
- FMOD (fibromodulin)
- GALNS (galactosamine (N-acetyl)-6-sulfatase)
- GGT1 (gamma-glutamyltransferase 1)
- GLB1 (galactosidase beta 1)
- GNS (glucosamine (N-acetyl)-6-sulfatase)
- GPC1 (glypican 1)
- HEXA (hexosaminidase subunit alpha)
- HEXB (hexosaminidase subunit beta)
- HPSE (heparanase)
- HYAL1 (hyaluronidase 1)
- HYAL4 (hyaluronidase 4)
- IDS (iduronate 2-sulfatase)
- IDUA (alpha-L-iduronidase)
- KERA (keratocan)
- LUM (lumican)
- MLYCD (malonyl-CoA decarboxylase)
- MTRR (5-methyltetrahydrofolate-homocysteine methyltransferase reductase)
- NCAN (neurocan)
- NUDT7 (nudix hydrolase 7)
- OGN (osteoglycin)
- OMD (osteomodulin)
- PCYOX1 (prenylcysteine oxidase 1)
- PCYOX1L (prenylcysteine oxidase 1 like)
- PRELP (proline and arginine rich end leucine rich repeat protein)
- SLC25A10 (solute carrier family 25 member 10)
- SQOR (sulfide quinone oxidoreductase)
- SUOX (sulfite oxidase)
- TST (thiosulfate sulfurtransferase)
- VCAN (versican)
